ribonucleoside monophosphate biosynthetic process (GO:0009156)
Mus musculus, miEAA, GO Annotations indirect mature

microRNAs (8):
- mmu-miR-5125
- mmu-miR-3110-5p
- mmu-miR-362-5p
- mmu-miR-1896
- mmu-miR-3064-5p
- mmu-miR-653-5p
- mmu-miR-149-5p
- mmu-miR-3085-3p
